Set: aromatic compound biosynthetic process (GO:0019438)
Species: Caenorhabditis elegans
Database: WormEnrichr library GO Biological Process AutoRIF Predicted zscore
Set type: genes predicted for the term from their co-expression with genes already linked to it

Genes (200):
aakg-4, aat-5, acs-21, ags-3, alh-2, atg-18, attf-4, B0303.7, B0361.9, B0478.3, B0546.4, C01G6.4, C02F5.12, C05E11.3, C14A4.12, C17H11.6, C18B12.4, C40H1.9, C46H11.10, C54E4.4, camt-1, ccch-1, ceh-6, che-12, ckr-2,
clec-76, cnb-1, coel-1, ctn-1, cytb-5.2, daf-19, daf-3, dct-1, dmd-6, dmd-7, dpy-23, dsh-1, egl-30, egl-44, epn-1, eri-12, exc-7, F07H5.4, F07H5.5, F11G11.5, F18C5.10, F20C5.6, F21C10.3, F26F12.3, F31E3.2,
F32B5.6, F33G12.6, F35B3.7, F38B7.10, F38B7.3, F47B8.2, F47B8.3, F53C3.5, F54B11.5, F54C8.6, F57A8.1, F58D5.5, fbxa-24, fbxl-1, fkh-7, gmeb-1, gsk-3, gst-15, gst-20, gst-3, hif-1, his-37, his-71, hlh-11, hlh-30,
hpk-1, hrpa-2, hsp-16.41, hsp-16.48, hsp-16.49, ifbp-1, inx-6, islo-1, K02A6.3, K04F10.1, K09F5.6, let-60, lgg-2, lin-59, lpr-2, lst-2, M01H9.3, M02E1.1, M03C11.1, M163.1, M60.4, madd-3, mak-2, mdl-1, mec-8,
memo-1, mfb-1, miz-1, mob-2, msa-1, ndrr-2, nhr-1, nhr-104, nhr-120, nhr-122, nhr-138, nhr-14, nhr-182, nhr-20, nhr-208, nhr-228, nhr-3, nhr-32, nhr-4, nhr-40, nhr-45, nhr-46, nhr-49, nhr-70, nsy-1,
ntc-1, oga-1, ogt-1, olrn-1, pde-3, pef-1, pha-4, plpp-1.1, pmk-2, pmk-3, pqn-25, pqn-62, ptp-1, puf-9, R03G5.6, R04E5.8, R05G6.10, R13H4.5, rei-2, rgs-1, rsd-3, rtkn-1, scd-1, scpl-3, sem-4,
shk-1, skr-1, skr-19, snb-1, snf-1, soem-1, somi-1, srh-146, srlf-12, srw-11, sup-1, sup-12, sup-37, syx-2, T01D3.3, T12A7.2, T14B1.1, T14G11.1, T19C3.4, T19H5.4, tag-243, tbx-2, tmem-184, toca-1, toe-4,
tpa-1, tps-1, txt-19, ugt-11, unc-108, unc-14, unc-94, vab-3, vhp-1, W01A11.7, W06H8.6, wbp-2, Y15E3A.4, Y43F8B.2, Y43F8C.3, Y44A6C.1, Y54G2A.11, Y66D12A.24, Y97E10AR.1, ZC190.4, ZC443.3, ZK154.6, ZK993.5, znf-474, ztf-27
